# ZNF280A (zinc finger protein 280A)

Organism: Homo sapiens
Source: ChEA3 tissue library, cervix
Content: genes co-expressed with the factor in samples of this tissue

Co-expressed genes (300):
CAMKV, KAAG1, OTOL1, BEND4, HMGB3P18, TMEM179, LIN28B, NALF2, RNASEH1P1, AC133551.1, AC092013.1, RP11-510P12.1, USP44, TP53TG3F, TMEM88, CBLN1, OR8A1, ENTREP2, DASS-161H22.6, TBC1D3P1, RAB39B, DCDC2, XXBAC-BPG32J3.22, CA8, MAGEA4,
SOX2, NF1P8, MKNK2P1, KLHDC8A, RP11-191H23.1, RGS4, AC243734.1, HMX1, RP11-129H15.1, SOX8, GRID2, RP5-1033K19.2, ZNF705D, NLRP4, RP11-364B14.3, TP53TG3C, SEMA3D, KIF1A, MMRN1, GS1-600G8.4, CCT7P2, GABRD, GLDC, NF1P10, SRXN1,
KIF5A, GATA4, DRD5P2, SLC8A2, CLUHP4, CARD18, RP11-404K5.1, MED15P8, KISS1R, RP5-961K14.1, RP11-47A17.2, NKAIN1P1, HOXD1, IGHV2OR16-5, NR5A2, HSPA1B, TMEM183AP1, MRPS36P5, RP11-536C10.17, SYT3, DEFB134, LRRC53, CUX2, RP11-165D20.1, CES5AP1,
RP11-15H7.2, SPRY1, SPMIP2, SNCB, PALM3, TP53TG3GP, CH17-13I23.1, ATXN3L, RP11-436H11.1, RP11-763B22.7, OLIG2, CACNA2D2, SYN1, DUX4L19, ACTG1P22, PPP1R1A, ELOCP18, CDRT15P10, RP11-81H14.4, TOX, KCNH2, CYP1D1P, LDHBP3, GPC3, CLUHP5,
TINAG, CCDC63, PRR36, GPC4, RP11-432M8.17, AC104073.1, HCRTR2, TUBB4A, ZSCAN1, MAGEA10, GAP43, SUMO1P1, MEIOB, UBC, DNAJB1, PAX2, ISYNA1, ADGRG6, PRRT4, MLLT10P2, PIANP, TUBB2B, RP11-261B23.1, SCG2, TGIF2LX,
IGLON5, C2orf69P1, NPPC, SCGB3A2, KIF5C, CACNG7, MAGEA5P, NKAIN1, TP53TG3B, TRIM48, RPE65, PPM1E, ZNF705G, HBQ1, FAM90A7, SCAMP5, GJA3, SP3P, ZNF705CP, MYOZ2, KCNQ2, PHF21B, NMS, EFNB3, HTR6,
CTNNA3, TRIML1, MAB21L2, DRD5, NF1P7, ANKRD1, HMOX1, PCSK1N, MAGEA2, CTD-2319I12.9, MAGEC1, CYP26A1, CT476828.21, CT476828.5, DSCR4, ERBB4, NKX2-5, GNAT3, FBLL1, DPP3P2, PHLPP1, CH507-236L23.2, CH507-338C24.2, RP11-178C3.8, ERHP2,
RNASEH1P2, GNAQP1, PARP1P2, RP1-186E20.1, UQCRFS1P3, CHRNA4, SEMA3E, CDH18, TATDN2P3, RP11-746M1.2, PNMA8A, DLGAP3, SLC32A1, CNN2, HSPA1A, CLIC4P3, ACTL6B, PANX3, PM20D1, MAP3K14, AC009477.7, CITED1, LRRC3B, AC136612.1, CFAP77,
REEP2, RNF128, NEBL, MAGEA9B, VAX1, C2orf72, OTX2, PDE4DIPP1, LINGO1, ARL4A, GTSF1, DDX43P3, ATP5PBP7, PDZD4, COL26A1, SOCS5P5, RP11-536C10.20, RAB6B, HHIP, PAX3, AC079987.2, UGT2B27P, CEND1, PARD6A, OLFM3,
ZNF849P, SOSTDC1, RARRES2P6, HSPA8, RP11-257I8.1, CCDC92B, POM121L2, BTG4, ADGRB1, KCNC3, MLIP, TCF15, LY6H, CRMP1, UCHL1, ADAM2, RP11-673C5.1, APBB2, NR2E1, LY6G6F, SLC25A5P7, RSPH14, DPYSL5, GAGE10, FAM169A,
CH17-13I23.2, VAX2, HSP90AA1, DDX11L16, MGAT3, OR2H5P, PALD1, HOXC8, TIMCCP1, BARX2, MYOD1, ZFP69B, RP11-554D14.2, RAPGEF2, MED12L, NMBR, FGFR3P5, DIRAS1, OR8Q1P, NCOR1P3, CNGA4, CCDC140, TTBK1, RP11-1134I14.4, OR2H2,
RP11-655G22.2, CCDC106, RP11-432M8.12, DRD5P1, FTLP13, ABCB10P3, ERICH5, AF146191.6, ATP1A3, GP1BB, DKKL1, CH507-9B2.5, TRIM49D2, GPR3, MRPL9P1, FOXO1B, FOXG1, C1orf115, GDF1, DUX4L9, SHISA7, TDRP, NPAS1, PRAMEF7, EPHA8
